Organism: Mus musculus
Source: miEAA, GO Annotations indirect mature

microRNAs (4):
- mmu-miR-3089-5p
- mmu-miR-1195
- mmu-miR-590-3p
- mmu-miR-1194

microRNA set: THO complex (GO:0000347)
